Set: Leaf_sheath
Species: Homo sapiens
Database: Enrichr library Jensen TISSUES
Set type: genes or proteins expressed in a tissue or cell type
Resource: http://tissues.jensenlab.org/

Genes (11):
- ALDH6A1 (aldehyde dehydrogenase 6 family member A1)
- BIN3 (bridging integrator 3)
- CTDP1 (CTD phosphatase 1)
- FTHL17 (ferritin heavy chain like 17)
- NAGK (N-acetylglucosamine kinase)
- OPRPN (opiorphin prepropeptide)
- PER1 (period circadian regulator 1)
- SLC13A4 (solute carrier family 13 member 4)
- SPPL3 (signal peptide peptidase like 3)
- TWF1 (twinfilin actin binding protein 1)
- ZNF318 (zinc finger protein 318)
